ZSCAN30 (zinc finger and SCAN domain containing 30)
Homo sapiens, ChEA3 tissue library, colon

Content: genes co-expressed with the factor in samples of this tissue

Co-expressed genes (300):
INTU, CLN5, CCDC122, FAM228B, HTN1, KYNU, ZNF445, CYB5R5, CCDC144A, FAM241A, FAM227A, KCNB1, ADAM32, ZNF562, SSTR2, KLRD1, ASB3, TCTN1, OLA1P3, WDPCP, MIPOL1, SCD5, PCDHA4, RPAP2, RP11-307A17.2,
ORC4, LDHAL6CP, TTC7B, FRK, CCDC125, RP11-169L17.3, CFAP251, RP5-1000K24.2, MCF2L2, FGF13, SHISA9, HNRNPA1P54, SRD5A1, MYLK3, ZNF382, PGBD4, SLC35E3, ZNF26, CACNA1A, CYP4F8, TOGARAM2, CYSLTR1, FTO, KIR3DX1, CFAP74,
CFAP69, SAG, MTO1, AP002962.1, WTIP, ZBTB8B, EFCAB6, EYS, NANOG, GALR1, HTN3, USP8, TCAF2, TMEM213, LCLAT1, XRCC2, MORC4, TMEM212, ATXN3, ZNF891, TMEM192, RPS6KA5, PARP15, ACBD7, HELB,
ZNF37BP, CSMD3, ZNF527, PLEKHA5, MTRFR, ODF2L, AL023806.1, ZDHHC15, UNC80, ZNF667, KIF6, SLC7A14, AP4S1, SPTLC3, ZKSCAN3, TMC2, ZNF774, FBXO15, POU5F2, SLC1A6, MGAT4C, PKD1L2, SFXN2, ZC3H11D, SLC36A2,
MORN3, ZFP42, CCL16, NEDD4, TEX9, CYP46A1, ADAMTS16, DENND2C, SEC14L6, CACNG8, ERVW-1, SPATA6L, CCDC30, PLA2G2C, TCF23, PLEKHD1, TRMT9B, ZNF493, SLFN12L, ZNF480, STK33, RILPL1, CFAP92, ARHGAP28, NPFFR1,
CFLAR, YWHAQP5, TPH2, TIGD1, ZNF670-ZNF695, ZNF383, C2orf81, GLB1L3, ZNF37A, ADGRD2, ZNF826P, KIAA1328, L2HGDH, C8orf34, FAM221A, RAD51D, OPRM1, RP11-58E21.1, ZYG11A, WHAMMP3, ASPA, PPP5D1P, SHC4, EPPIN, PUS7L,
ZFP14, CYP1A2, MLANA, CRPPA, CCDC169, ZNF793, TRAPPC3L, ZNF431, TMEM45A, TTC34, CSPG4P12, AC008072.1, ARHGAP22, ZNF788P, PLEKHA1, SLC4A8, AC073333.1, DRC8, CACNB4, KCNV1, TMEM78, FAM186A, KIAA2012, GPR137C, NXNL2,
CFAP107, SLC19A4P, ZNF419, CFAP221, TNFRSF9, TSPAN10, CCDC38, PGBD2, AP006285.1, AP006285.2, SCRG1, ZNF713, ANKRD20A19P, GTF2IP7, WDR31, KCNA7, UNC13C, ASB18, C2CD3, AKR1B15, ZNF850, RHD, ZNF780A, ACOXL, SCAND2P,
ZNF101, NME7, ADAMTSL3, OR11A1, OPA3, NEGR1, TPTE2P2, RGSL1, RP11-484L7.2, RIPPLY3, ZNF675, CTCFL, ZNF8, KCNG4, IQCF3, CDKL5, RP11-749H20.3, C2orf92, ZNF225, AGO3, SMAD2, SZT2, DMC1, LINC02898, TMEM116,
CASP14, CCDC144BP, NTRK3, WHAMMP2, MAGI2, OR7D2, KAT7, POTEC, CNR2, ZNF506, DDHD1, TP63, KLF8, HTRA4, CEACAM22P, RP11-77H9.1, RP11-74M13.4, METTL8, CFAP97D1, CTD-2554C21.2, SV2B, PDE4DIP, RP11-586D19.1, ZNF726, ZNF426,
NPAP1, IDO2, RP11-624J6.2, ORC6, GLIPR1L2, DYNAP, NEK5, MAB21L3, TMPRSS11B, TRIM73, ZNF333, METTL21A, FAM47E, RP11-111M22.2, FBXW12, RP11-386I23.1, SRGAP1, FRRS1L, ST8SIA5, ORAI2, ZNF99, EFCAB12, BSND, CIMIP5, CHRNB4,
ZNF471, CRX, RP11-646I6.3, BEND2, NFX1, ATP6V0A2, ARL10, RNF115, SLITRK5, GYG2P1, HINFP, CA5B, DNAJC10, RP11-453N18.1, CPAMD8, ZNF716, RBM22P2, SLC16A7, NWD1, AS3MT, P2RX5-TAX1BP3, KCNMB3, ANKLE1, FAM153CP, CEP43
